Penicillium aethiopicum: curated Gene Ontology annotations
Source: UniProt-GOA
Evidence codes: IDA direct assay; IMP mutant phenotype; ISS sequence or structural similarity; TAS traceable author statement

(2E,6E)-farnesyl diphosphate synthase activity (molecular function, GO:0004337)
- vrtD (Farnesyl pyrophosphate synthase vrtD): enables, ISS

dimethylallyltranstransferase activity (molecular function, GO:0004161)
- vrtD: enables, ISS

flavin-dependent halogenase activity (molecular function, GO:0140907)
- gsfI (Flavin-dependent halogenase gsfI): enables, IDA PMID:23978092

griseofulvin biosynthetic process (biological process, GO:0140878)
- gsfI: acts upstream of or within, IDA PMID:23978092
- gsfE (Short chain dehydrogenase gsfE): acts upstream of or within, IDA PMID:23978092
- gsfD (O-methyltransferase gsfD): acts upstream of or within, IDA PMID:23978092
- gsfA (Non-reducing polyketide synthase gsfA): acts upstream of or within, IDA PMID:23978092
- gsfB (O-methyltransferase gsfB): acts upstream of or within, IDA PMID:23978092
- gsfF (Cytochrome P450 monooxygenase gsfF): acts upstream of or within, IDA PMID:23978092
- gsfC (O-methyltransferase gsfC): acts upstream of or within, IDA PMID:23978092

viridicatumtoxin biosynthetic process (biological process, GO:0140872)
- vrtL (Efflux pump vrtL): acts upstream of or within, TAS PMID:20534346
- vrtK (Cytochrome P450 monooxygenase vrtK): acts upstream of or within, IDA PMID:24161266
- vrtI (Oxidoreductase vrtI): acts upstream of or within, TAS PMID:20534346
- vrtH (FAD-dependent monooxygenase vrtH): acts upstream of or within, TAS PMID:20534346
- vrtB (Malonamoyl-CoA synthetase vrtB): acts upstream of or within, TAS PMID:20534346
- vrtC (Prenyltransferase vrtC): acts upstream of or within, TAS PMID:20534346
- vrtJ (Aldolase vrtJ): acts upstream of or within, TAS PMID:20534346
- vrtD: acts upstream of or within, TAS PMID:20534346
- vrtE (Cytochrome P450 monooxygenase vrtE): acts upstream of or within, IMP PMID:24161266
- vrtF (N-methyltransferase vrtF): acts upstream of or within, TAS PMID:20534346
- vrtA (Non-reducing polyketide synthase vrtA): acts upstream of or within, IMP PMID:20534346
- vrtG (Lactamase-like protein vrtG): acts upstream of or within, TAS PMID:20534346
